Gene list: colon muscle
Species: Homo sapiens
Database: Enrichr library Tissue Protein Expression from ProteomicsDB
Set type: proteins with high abundance in a cell line or tissue by mass spectrometry
Resource: https://www.proteomicsdb.org/

Genes (301):
ABCA2, ABCC6, ACYP1, ADIPOR2, AGBL1, AKAP17A, ANKRD34B, ANKRD35, ANTXR2, AP1S2, APLNR, ARHGAP10, ARID1A, ARID2, ARMC9, ASNSD1, ASPDH, ATL1, ATP10D, ATP2A3, ATP8B3, BARD1, BCHE, BHLHE40, BMP10,
BMP4, BSN, C16orf82, C21orf58, C9orf85, CAB39L, CAMK2G, CARD8, CAV2, CBFA2T3, CCDC34, CD40LG, CD96, CDH10, CEP20, CEP290, CHIC2, CHST3, CLCA1, CLXN, CMKLR2, CNOT10, COL4A1, COL4A3, COL6A5,
COX20, COX7A1, CRMP1, CTC1, CWC25, CXorf58, DCLK3, DDI2, DENND2B, DES, DMPK, DNAH14, DNAJB4, DNAJB5, DNAJB7, DPP6, DSC1, DTNA, DYNLT3, EDN1, ELFN2, EML1, EMP3, EOMES, EPB41L3,
EPPK1, EPX, ERG28, EVI5L, FAM13A, FBXL17, FBXO15, FGF11, FGF19, FHOD1, FIGN, FRAT1, FREM3, FRMD3, GDPD5, GLDN, GNAO1, GNG10, GOLGA1, GOLGA6L1, GPR156, GPR162, GPR18, GPR63, GPRASP1,
GUCY1B1, H2BW2, HDC, HERC3, HIGD1A, HIGD2A, HJV, HMCN2, HSD17B14, HSPB7, IER5L, IFI27L2, IFNGR2, IL24, INA, IQUB, IRGC, IRGM, ISM1, ITGA7, ITIH5, ITPR1, JPH2, KCNQ2, KIF14,
KLHL20, KLHL25, KRABD3, KRR1, KRT20, KRTAP13-4, L1CAM, LAMA5, LARGE1, LDB3, LGALS4, LIMK1, LIMS2, LMOD1, LRRC36, LSAMP, LSM5, MAGEL2, MAML3, MAP3K8, MAPKAP1, MED16, MED30, MFAP2, MINAR1,
MOSMO, MRE11, MRFAP1L1, MRGPRF, MUC2, MYOM2, N4BP2, NAALADL1, NBPF3, NCS1, NEB, NEFM, NEGR1, NEXN, NIPA2, NKRF, NLRP14, NOS1, NPRL3, NRP2, NT5DC3, OPCML, OR2F2, OR6K6, OSBP2,
OSR2, PABIR3, PANX2, PARP6, PCDH20, PCDHB6, PCDHGB4, PDE9A, PGLYRP3, PGM2L1, PHLDA3, PIGP, PIGS, PLCH1, PLEKHN1, PLEKHO2, POLR2D, PPP1R12B, PPP1R14A, PRDM2, PRG2, PRG3, PRKCB, PRPH, PTGS1,
PTPRU, PYY, RAPGEFL1, RBMXL2, REG3A, RGS4, RNASEK, RRAGC, RRP1B, RUSC2, RYR2, S100B, SAA1, SAMD15, SCGN, SCLT1, SCN7A, SCRG1, SERPINA12, SERPINB12, SERPINB8, SFR1, SGCE, SGPP2, SH2D1B,
SH3BGR, SHLD1, SHQ1, SIGLEC8, SIPA1, SLC10A4, SLC10A7, SLC27A3, SLC28A3, SLC2A4, SLC30A3, SLC35B4, SLMAP, SLTM, SMC1B, SMTN, SMYD3, SORBS1, SPATA6L, SPATA8, SPRR4, SRPX, STARD9, STRBP, STRN3,
STX1B, SV2C, SYCP1, SYNC, SYNM, SYNPO2, TADA2B, TAF4B, TANC2, TBC1D1, TBC1D9, TBCK, TFAP2B, TFCP2L1, THBS4, THOC2, TINAGL1, TMEM106C, TMEM165, TMEM63B, TMPRSS11E, TPPP, TRIM58, TRPC7, TTYH2,
TUBB2B, UBE2QL1, ULBP3, UQCR11, USP12, VN1R1, VPS13D, VWA1, WFDC5, WFIKKN2, WNT1, XK, YY2, ZBTB8B, ZC2HC1C, ZC3H12C, ZCCHC18, ZFP28, ZFP82, ZNF135, ZNF181, ZNF383, ZNF404, ZNF597, ZNF75D,
ZSCAN20
